Organism: Saccharomyces cerevisiae
Source: YeastEnrichr library GO Biological Process 2018
Set type: genes annotated to a Gene Ontology biological process

Genes (15):
- ADA2 (chromatin-binding transcription regulator ADA2)
- AHC1 (Ahc1p)
- BUD27 (prefoldin-like protein)
- ECM11 (Ecm11p)
- HST3 (NAD-dependent histone deacetylase HST3)
- HST4 (NAD-dependent histone deacetylase HST4)
- IRC4 (Irc4p)
- IRC7 (cysteine-S-conjugate beta-lyase IRC7)
- LRS4 (Lrs4p)
- MCD1 (kleisin alpha)
- PDR10 (ATP-binding cassette multidrug transporter PDR10)
- RTT109 (H3 histone acetyltransferase RTT109)
- SCC2 (cohesin-loading factor complex subunit SCC2)
- SMC3 (cohesin subunit SMC3)
- WSS1 (metalloendopeptidase WSS1)

Gene list: replication-born double-strand break repair via sister chromatid exchange (GO:1990414)
